# 16707422-tableS1a

Organism: Homo sapiens
Source: Harmonizome dataset GeneSigDB Published Gene Signatures
Set type: PubMedID
Association: gene-PubMedID associations by PubMedID of publication reporting gene signature
Measurement: association by data aggregation

Genes (113):
DHCR24, ZNF462, CAMKK2, C1orf116, LAMC1, STK39, ZNF589, TBC1D4, TCAF1, CDK5RAP1, SPATA13, MBL2, PMAIP1, CTNNA2, NFKBIA, SEMA7A, RCBTB1, LEF1, NCAPD3, C19orf48P, C1orf21, SOCS2, CYP2U1, HERPUD1, ABCC4,
MRPS28, KIF22, LRRFIP2, ZNF652, KCTD3, THRAP3, TBC1D1, CRYM, MAFIP, KRT8, ADPRM, JAG1, ARHGAP26, TNFAIP3, TPRKB, CREB3L2, MPZL1, ENDOD1, NSMAF, LYZL6, GNB4, TNFAIP8, NLGN4X, UHRF2, FNBP1L,
ATAD2, TMPRSS2, ANKH, LIFR, SPHAR, ORM1, MLPH, MBOAT2, CALM3, SEC24B, NDFIP2, ADGRF5, FZD1, ZBTB16, PDIA5, ENAH, PAK1IP1, LRCH1, CHKA, UAP1, ABCC1, NAT1, PBX1, NR5A2, TIPARP,
RAB27A, PIK3CB, MAF, PPFIBP2, OTULIN, KNSTRN, CDC42EP3, ACSL3, HELZ, DNM1L, ZC3H7B, ABI2, PER1, OTULINL, SWT1, SIM2, ALDH1A3, SLC39A10, ODC1, CXCR4, AGPAT5, PMEPA1, FKBP5, PRKCA, PIK3AP1,
STRN3, SASH1, HMGCR, KCNN2, ACAD8, USP47, ELOVL7, CAMSAP2, RYBP, ELL2, DNAJB9, HS3ST1, PTPRM

Study: PMID:16707422
Link: http://genesigdb.org/genesigdb/signaturedetail.jsp?signatureId=16707422-tableS1a
